ZNF775 (zinc finger protein 775)
Homo sapiens, ChEA3 tissue library, lung

Content: genes co-expressed with the factor in samples of this tissue

Co-expressed genes (300):
VAX2, SLC45A1, CTD-2139B15.1, RP11-474G23.1, AC006486.9, RPS6KB2, PITX3, DDX12P, AURKB, CPNE1, RP11-475E11.9, RP11-49P4.7, REEP4, CCDC137, EXOSC3, DAP3, ATXN7L2, OR10AE3P, TROAP, ACAD9, CCDC61, AJM1, KIF4B, DHX37, PPAN,
FAM117A, CALR3, GAPDH, PANK4, KCTD13, GBX2, WDR4, AC005307.3, AC006538.4, ACTR5, CDCA3, PEX14, BOLA2P1, HAPLN2, HCG4P5, CTB-60B18.22, H2AC3P, RP11-109L13.5, H2BC13, USP39, AC145212.1, ZNF786, ADGRF3, CHTF18, AF131216.1,
DDX27, UFSP1, HOXD11, OR8B9P, ADCK5, RTEL1, FBXL6, RPS21, RP11-977G19.10, WDR70, EZH2, TMCO6, PTCD3, H2AC10P, PMF1-BGLAP, KLF2P3, CTB-14A14.2, NOP2, RRP7BP, CKS1B, GARIN5A, UNCX, DAMA-236L13.20, MECR, CTPS1,
RCC1, RP5-862P8.3, RNF121, USP21, ABCC11, ZNRF2P3, BRME1, RP11-196G11.1, MAP3K14, HJURP, NOC4L, PMS2P4, RBM15, CT62, ADRA2C, RAD54L, CCR10, UBE2C, C1orf122, KCNK15, C19orf81, RPS15, LNP1, TRPC4AP, RMND1,
RRP9, PHF20, TRAIP, RP11-1021N1.1, COX6A1, BCL2L12, IGHMBP2, UBE2S, RP1-169K13.3, KHDC4, RP11-77K12.1, CCDC142, FZR1, RAD51AP1, LRPPRC, EMG1, GPHN, WRAP53, PAXX, XXBAC-BPG246D15.9, TAF13, PPP1CA, ITFG2, SNRNP40, FLAD1,
H4C3, VSIG8, ISL2, SACK1D, ANKRD63, TOE1, AUP1, RBM19, ID3, CLNS1A, DNAJC11, FANCA, DLX2, H2BC7, MIIP, AC004987.10, H1-10, MAGOH, ZNF653, ISYNA1, RP11-96L14.8, DNAAF19, CRH, CEP85, AC018712.2,
RFC5, COX7A2, RP11-33B1.1, TEKT4P2, PKMYT1, ST7L, RP11-22B23.1, FAHD2A, CDC6, FANCG, PFDN2, SRSF2, SMG5, SAFB, PDSS1, TRMT11, NAGS, SNRPA, RP11-209A2.1, H2AC11, RNF25, TMEM259, H3C8, TCHH, PHOSPHO2,
MMP17, NDOR1, ZNF852, ZNF767P, ANKRD39, TFPI2, ALG8, RHOT2, TGIF1, SULT4A1, MNAT1, PPIH, MYBBP1A, PMS2P1, AC093838.4, RP11-262H14.5, GATA4, PRPF18, CDCA8, KIFC1, LHPP, RIPPLY2, ZNF282, BRAP, CROCCP2,
HROB, DDN, TMEM217, TEDC1, RNGTT, NPHP3-ACAD11, TMEM79, FBF1, ZC3HC1, RNF126, RP5-874C20.8, ASPHD1, SART3, H2BC15, CLPB, KIF22, H4C16, POLR1E, INO80B, RHBDD3, UCKL1, RHEBL1, POLR2L, H2BC4, GPR19,
REXO4, DOHH, UBE2T, NDUFAF7, E4F1, CDCA2, ARHGEF39, NPY, METTL25B, CTNNBL1, CLTA, NUDC, RNF216, PUS7, RNF123, PSMD1, RP11-762I7.5, PFDN6, RP11-53M11.5, PUS1, MAGOHB, PRPF38B, RBM14-RBM4, SLC7A5P1, SRSF9,
PPIA, GPATCH3, ANGPTL6, UNC93B4, SF3A2, PRKRIP1, AC141586.5, AC104532.2, RUVBL1, FAM43B, LRCH4, TPM3, SYCP2L, CTD-3105H18.16, MTG1, PPOX, TIGAR, HNRNPC, SRSF10, FOXL2, DBF4B, NOP58, CGAS, ELAC2, FIGNL2,
C5orf34, RRM2, H4C5, METTL1, FASTK, ERI3, TFAP2A, ZNF696, MELK, MRM1, GPR150, HOXD9, CHCHD3, TRMT10C, KPTN, INTS4, RFC3, MRPS30, GPS1, SNAP25, NUP88, DCXR, RP11-934B9.3, ACYP1, HNRNPLL
